# THAP2 (THAP domain containing 2)

Organism: Homo sapiens
Source: ChEA3 tissue library, skin
Content: genes co-expressed with the factor in samples of this tissue

Co-expressed genes (300):
RP11-88H1.1, RP11-108M12.2, RP11-144C15.2, SMIM43, RP11-267N12.2, AC079305.5, RP11-741G21.1, TXNP2, RPL17P11, RRP9, KRT18P3, RP1-91J24.1, ALKBH3, OR7E55P, KRT18P10, COX6B1P4, BTF3P8, FAIM, OR7E66P, CTD-2561J22.3, ZNF32, SMARCE1P2, KRT18P37, CATSPER2, RP11-536C10.12,
PHETA2, RP11-546B8.3, RPS15AP24, GART, KRT18P11, AP000361.2, ZNF502, SLU7, EID2B, MATN3, TXNL4B, RPS23P9, ALG2, RP11-422P24.9, C4B_2, KRT18P55, GTF2IP7, TRIM2, EIF4BP8, IKBKE, DEFB122, OR7E38P, RPS26P21, LRRC47, RPL35AP26,
NEIL2, NBPF26, COX6A1P3, AC020983.5, KRT18P4, IFT43, LRRC7, ILDR1, EIF4BP6, GJD4, DPH7, DXO, LENG1, RBFA, RP11-67P15.1, TACO1, QDPR, RP11-687F6.4, RP11-270L13.1, RP13-582O9.6, CTC-498M16.3, MCU, PHOSPHO2, RRP36, RP11-388M20.7,
RPL30P11, MICU3, CLPX, AC016142.1, AC104981.1, AL133335.1, TMCO1, CCDC28A, AC004383.3, ZDHHC21, CENPS-CORT, SEPTIN12, RP11-36C20.1, RPL21P65, C19orf44, C4B, PSMG1, SLTM, WDR45, AC005336.5, RP11-325E5.4, HSP90B3P, TIMM8B, YWHAEP7, TAFA2,
NFXL1, AC010412.1, AC022405.1, C12orf71, DPY30, FUCA2, MYBPC3, SLC22A15, AC007906.1, RPL9P18, PBOV1, USP9YP4, CTD-2192J16.20, FAM153A, TSLIG2, RPA3, RPL34P34, ANAPC1P1, GOLT1B, IFT172, UQCRBP1, BOLA2P1, RP11-115L11.1, B3GLCT, GCSAML,
CTD-2290C23.2, PTPRO, CD2AP, ESRRB, AC055733.1, ALKBH4, RPL23AP24, SKAP2, ERICH5, RP11-449H3.2, NAPEPLD, FBXL3, TRAPPC6B, ANKDD1A, PPIG, FAM161B, MRPL2, BORCS7, PMCHL1, RPL21P134, ZNF354A, JRKL, AC012501.3, HACD1, WDR83,
AP001052.1, NDE1P2, ZNF486, JMJD8, PDSS2, KRT18P41, RPL4P1, THTPA, RPL21P71, AC011380.8, SRP68, FARSB, LRR1, RPL17P22, DNAJB9, AC007163.1, CEP135, RP11-502F1.2, CIMIP2A, RNF146, MMD, CLU, TMEM59L, ELF2, PSMG4,
ZFAND6, BANF1, MYL6P1, RP5-878I13.1, TMEM208, SYT10, TVP23C, SNX11, TMA16, CCL15, HNRNPA1P41, ZNG1E, RP11-215A21.2, PSPH, DCAF6, RPL7AP30, AL137860.1, RP11-357G3.2, ARMC1, RP11-819M15.2, PHLPP2, FOXD4L5, RP11-181C21.4, ANKRD39, PRAM1,
VDAC2, PHKG2, TMUB2, ECI1, OR10V3P, TMBIM4, MRPS12, MYCBP, ANAPC16, NDUFAB1, VENTX, C2orf69, ZNF215, PTGES3P3, ZNF25, RAB28, SPAG16, CISD1, RP11-428G5.7, CBX4, RPL21P119, SQOR, DPH5, UNC50, TMEM239,
ZNF100, KIRREL3, EIF4E, DNAJC12, SUGT1P3, BBS10, PLPP5, TFIP11, RP11-64K12.1, RP11-849H4.2, NOP58, RIOX2, KMT5B, VBP1, POLR3F, ERLIN2, SMIM15, NRG3, RP11-122G18.7, DCPH1, TMED2, UPRT, MS4A3, RPL27, RPL7AP60,
UBXN2B, CCZ1B, LRRC75A, MMAA, HERPUD2, GLRX, MYLK4, RP1-278E11.3, ZBTB6, MRPS23, XXYLT1, AC068724.1, PPP2R5E, LPCAT2, GPN3, NPIPP1, CCSER2, RAC1P5, SF3B6, PATE2, PCMT1, AL590235.1, RLIG1, MAT2B, RP4-612B15.2,
ZP2, ARLN, BRD3OS, TRIT1, NPM1P5, AANAT, CTD-2550O8.7, COQ2, UXS1, C1orf210, ZFP41, CCDC134, RCL1, CHMP5, IER3IP1, NKIRAS2, CARNMT1, SPAG8, VAMP4, RP11-621K7.1, AC125232.1, GLCE, KCTD6, LY6G5C, SRP19
